# malate transmembrane transporter activity

Organism: Caenorhabditis elegans
Source: Gene Ontology annotations
Aspect: molecular function
Evidence codes: IBA biological aspect of ancestor

Enables the transfer of malate from one side of a membrane to the other. Malate is a chiral hydroxydicarboxylic acid, hydroxybutanedioic acid. The (+) enantiomer is an important intermediate in metabolism as a component of both the TCA cycle and the glyoxylate cycle.

Genes annotated directly (1):
- slc-25A10 (Mitochondrial dicarboxylate carrier): enables, IBA

Further genes annotated to more specific terms (1):
- misc-1 (Mitochondrial 2-oxoglutarate/malate carrier protein)

Identifier: GO:0015140
Parent terms: is a C4-dicarboxylate transmembrane transporter activity
Child terms with annotated genes: oxoglutarate:malate antiporter activity (1)
